# ATF6 (activating transcription factor 6)

Organism: Homo sapiens
Source: ChEA3 tissue library, prostate
Content: genes co-expressed with the factor in samples of this tissue

Co-expressed genes (300):
UTP25 GORAB EXOC8 VAMP4 TAF1A CNST RHBDD1 TRAF6 CAMSAP2 IPMK CCDC6 CAB39 NEK7 PDCD6IP SWT1 ZC3H11A GTF3C3 ABCB10 ZNF281 AFTPH PIK3CA HSD17B12 COG2 SIRT1 LZTFL1
WAPL CDC73 EBAG9P1 KPNA4 KLHL2 CD46 SEC24B EDEM3 CHMP2B MED13 YME1L1 TP53BP2 CAMK2D TADA1 PIGCP1 FRS2 DDX59 LYST TBC1D23 PPP4R3B STAM2 EXOC6 USO1 PRRC2C IFIT5
ALS2 COP1 OCLM ARHGAP21 KCTD3 AC019097.7 CCNJ RBM27 DYRK3 TAF1B RP11-551G24.2 VEZF1 CEP350 RALGPS2 SLK WDR48 RBBP5 CAPN8 IKZF5 VRK2 RNGTT RAB5CP1 SUCO RMP64 BLZF1
TRIP12 NCKAP1 COPA SCYL2 METTL15P1 RP11-456P18.2 RAB6A WDR26 TANK ERCC6 TSLIG2 CALM2P2 GOLPH3L ACBD3 MSL2 PPP1R15B GPR52 HMGB1P7 SGMS2 ATF2 SOCS6 ZBTB41 CTD-2010I16.1 TTC13 PLEKHF2
ODR4 USP47 BMS1P11 RAB22A WASL PUM2 RP11-21M7.2 TIMM9P1 CTNND1 NR1D2 PRKD3 TSNAX-DISC1 MAP4K3 TOR1AIP1 FOXN2 DUSP12 SP1 GNPAT CTD-2381F24.1 INSL4 TIMM10B PARD3 ABHD5 TBC1D15 SETP10
AP000662.9 SESTD1 FCHSD2 TENM4 AL356053.1 AL022345.7 ZDHHC6 MTRNR2L2 PCGF5 ACBD5 PIGC CLINT1 ALCAM SF3B1 RIMKLBP2 PAPOLG CHM RB1 HEATR1 RP11-397P13.6 PIK3C2A MYO1B RP11-568G11.4 FAM20B FTH1P25
ZC3H12C SYT9 CFAP43 AP000580.1 RP1-145M24.1 FABP7P1 RAB1A RP11-797J4.1 EEF1AKMT2 RAB3GAP2 ZNF101P2 PYROXD1 ZNF35 KIAA1143 DNAJC3 RP11-487I5.4 PIBF1 METTL18 KDM5B PLCXD2 RP4-597J3.1 SPAG9 NCR3LG1 DTX3L RNF141
RP11-536L3.4 NOAZFP FAM204BP CD55 CCSER2 AHR AP3M1 STRN NOC3L TPM3P1 RP4-809F4.1 C1QL3 WASHC4 RP11-211A18.1 TAF2 CLOCK OR3D1P RP11-345I18.4 C1orf105 COPB1 OR1C1 COQ10B MET OR13G1 DIS3
TPR MAP4K4 TBCE RAB5A RP11-367H5.8 RP11-259F16.3 CCDC73 CAMK1G SF3A3P1 TMEM41B NOP56P3 SLC30A1 UBR3 CUL3 SGMS1 OXSR1 PTPRJ BTRC RPL35AP23 VPS4B RP11-460B17.1 SLC16A9 WDR75 MKRN2 C1orf226
NDUFAF4P4 RP5-1092L12.2 THAP12 SERTAD2 TNFRSF21 USP38 RHOA OTUD4 RPL31P20 CACYBPP1 PLRG1 RP11-384B12.3 KIFAP3 RC3H1 CHCHD4P5 KLHL20 USP24 STAG1 RAB33B RP11-147I3.1 FAM107B RP11-430C7.2 MED21 BMAL2 MROH9
CD44 FAM149B1 ATAD1 ITGA2 EXOC1 ATP6V1G1P4 B3GALT2 FCF1P7 NEBL ANO6 PPP3CB RP11-631M21.7 RP11-526K21.2 OR14A16 KCNT2 ABI1 GNG12 TPM3P7 OR5B21 GS1-115G20.2 TPT1P10 RPE TCP11L1 LRRC18 SERINC1
CYP7B1 PPTC7 SLC30A6 FGFR1OP2 UNC50 OR51B4 CCNJP2 ZNF12 FMO6P ARL4AP1 TMEM39A LNPK WDFY1 RAC1P7 OR14A2 DCLRE1C RP11-8L18.2 MTRNR2L13 CSGALNACT2 HMGN2P19 SLC9C1 PREPL SPTLC2 TMEM43 RP11-382D8.3
